Organism: Homo sapiens
Source: Human Phenotype Ontology gene annotations

Genes with this phenotype in their diseases (15):
- PTPN22 (protein tyrosine phosphatase non-receptor type 22): Vogt-Koyanagi-Harada disease (ORPHA:3437, frequent)
- HLA-DRB1 (major histocompatibility complex, class II, DR beta 1): Vogt-Koyanagi-Harada disease (ORPHA:3437, frequent)
- MT-CO1 (mitochondrially encoded cytochrome c oxidase I): Leber hereditary optic neuropathy (ORPHA:104, occasional)
- NDUFS2 (NADH:ubiquinone oxidoreductase core subunit S2): Leber hereditary optic neuropathy (ORPHA:104, occasional)
- MT-CYB (mitochondrially encoded cytochrome b): Leber hereditary optic neuropathy (ORPHA:104, occasional)
- FAS (Fas cell surface death receptor): Vogt-Koyanagi-Harada disease (ORPHA:3437, frequent)
- MT-ND4L (mitochondrially encoded NADH 4L dehydrogenase): Leber hereditary optic neuropathy (ORPHA:104, occasional)
- MT-ATP6 (mitochondrially encoded ATP synthase 6): Leber hereditary optic neuropathy (ORPHA:104, occasional)
- MT-ND6 (mitochondrially encoded NADH dehydrogenase 6): Leber hereditary optic neuropathy (ORPHA:104, occasional)
- DNAJC30 (DnaJ heat shock protein family (Hsp40) member C30): Leber hereditary optic neuropathy (ORPHA:104, occasional)
- MT-CO3 (mitochondrially encoded cytochrome c oxidase III): Leber hereditary optic neuropathy (ORPHA:104, occasional)
- MT-ND1 (mitochondrially encoded NADH dehydrogenase 1): Leber hereditary optic neuropathy (ORPHA:104, occasional)
- MT-ND4 (mitochondrially encoded NADH dehydrogenase 4): Leber hereditary optic neuropathy (ORPHA:104, occasional)
- MT-ND2 (mitochondrially encoded NADH dehydrogenase 2): Leber hereditary optic neuropathy (ORPHA:104, occasional)
- MT-ND5 (mitochondrially encoded NADH dehydrogenase 5): Leber hereditary optic neuropathy (ORPHA:104, occasional)

Phenotype: Retinal nerve fiber edema
Swelling (edema) of the retinal nerve fibers.
Identifier: HP:0020120
Synonyms: Retinal nerve fibre oedema
Parent terms: is a Abnormal retinal nerve fiber layer morphology
